PMC8767007-Table 1.XLSX-UP CKD-GSE62792
Homo sapiens, Enrichr library Rummagene signatures

Study: PMC8767007, GSE62792
Set type: gene sets mined from supplementary tables of open-access papers
Resource: https://rummagene.com/

Labelled up (310):
ABCA1, ABCA7, ABHD3, ACAD11, ACCS, AGTPBP1, AHNAK, AKAP13, AKAP17A, AKAP17BP, ALG13, ALPK1, AMFR, AMT, AMY1A, AMY1B, AMY1C, AMY2A, AMY2B, ANAPC4, ANKRD12, ANXA1, ANXA2, ANXA2P2, ARG1,
ARGLU1, ARMCX3, ATG16L2, ATM, ATP6V1C1, BAZ1A, BAZ2B, BCL6, BCLAF1, BEX1, BEX2, BTAF1, CAPN3, CASP1, CASP4, CASP5, CCDC14, CCDC93, CCNL1, CCNT2, CCPG1, CCR6, CDK5RAP3, CDK6, CELF2,
CENATAC, CEP135, CEP192, CLDND2, CLEC12A, CLK1, CLK4, CNTRL, COG3, COL9A2, CPT1B, CREB1, CREBZF, CSAD, CTSK, D2HGDH, DDX3X, DDX5, DENND3, DENND4B, DICER1, DIDO1, DMTF1, DMXL2, DNAH1,
DNAJC28, DOCK11, DPEP2, DPEP3, DYNC1LI2, ECHDC2, ENO2, EPM2AIP1, ERCC5, EXOC1, FAM111A, FAM156A, FAM156B, FGR, FNBP4, GABPB2, GDPD3, GGNBP2, GIMAP7, GJC1, GPCPD1, GSAP, HMBOX1, HMGB2, HNRNPA2B1,
HNRNPDL, HNRNPH1, HSP90AA1, HSP90AA4P, HSP90B1, HSP90B2P, IFFO1, IFI44, IFI44L, IFNGR1, IL18, IL18R1, IL18RAP, INO80D, IRAK3, ITGAX, ITGB1, JAK2, JMJD1C, JMJD7-PLA2G4B, KAT2B, KDM5D, LARP7, LILRA1, LILRA2,
LILRA3, LILRA4, LILRA6, LILRB1, LILRB2, LILRB5, LPAR2, LPP, LRCH4, LTN1, LUC7L, LUC7L3, MACF1, MAN2C1, MANBA, MAPK8IP3, MBD6, MCEMP1, MCOLN2, MEGF6, METTL3, MICAL1, MKLN1, MKNK1, MLKL,
MS4A14, MS4A7, MSH3, MTIF2, MYLIP, N4BP2L2, NABP1, NBEAL2, NIN, NIPBL, NKTR, NOL12, NOP58, NPEPL1, NPHP3, NUDT16, NXF1, OGA, OGT, PAN2, PARP9, PATL2, PAXBP1, PCLAF, PCM1,
PCNX1, PDCD7, PFKFB3, PGGHG, PHF20L1, PHF3, PHIP, PIEZO1, PLA2G4B, PLBD1, PLCB2, PLCH2, PNISR, PNN, PNPT1, POFUT2, PPFIA1, PPIG, PPM1F, PPWD1, PRPF3, PRRC2C, PTAR1, PTPRE, PURB,
RAB11FIP2, RAB24, RB1CC1, RBBP8, RBM25, RBM5, RBM6, RELCH, RERE, RESF1, REV1, RGL2, RNF146, RPL7L1, RSRP1, SAMD9L, SCAF11, SETD2, SF3B1, SGSM2, SIPA1L2, SLC12A9, SLC16A12, SLC20A1, SLC23A2,
SLC26A6, SLC37A3, SLC44A4, SLC7A6, SLTM, SMC3, SMG1, SNRNP70, SNX1, SNX16, SPDYE4, SPEN, SPG7, SRRM2, SRSF5, SRSF6, SSB, SSH2, STAT2, STK36, STK38, STX16, STX2, STXBP3, SUGP2,
SYNE2, TACSTD2, TAF15, TAF1C, TAGLN, TAX1BP1, TCAF1, TCIRG1, TFRC, THOC1, TIA1, TLR5, TMEM181, TNFAIP2, TNFRSF10A, TNFRSF10B, TNFRSF10C, TNFRSF10D, TNK2, TOP2B, TPM2, TPR, TRABD, TRIM25, TRMT13,
TTC13, TTC14, TTC3, TUBGCP6, TUG1, TYK2, UBXN4, UIMC1, UPF2, UPF3A, UPF3B, UVSSA, VAMP1, VPS9D1, WASH2P, WASH3P, WASH4P, WASH6P, WASHC1, WDR33, XAF1, XYLT1, YTHDC1, ZBED5, ZC3HAV1,
ZDHHC17, ZFC3H1, ZNF106, ZNF266, ZNF557, ZNF558, ZNF561, ZNF562, ZNF878, ZRANB2
